# SPS1

Organism: Saccharomyces cerevisiae
Source: YeastEnrichr library PPI Hubs BioGRID 2018
Set type: interaction partners of the named gene

Genes (63):
- ABP1 (Abp1p)
- AHA1 (Aha1p)
- APN1 (DNA-(apurinic or apyrimidinic site) lyase APN1)
- ARF3 (Arf family GTPase ARF3)
- ARO8 (bifunctional 2-aminoadipate transaminase/aromatic-amino-acid:2-oxoglutarate transaminase)
- ARP2 (actin-related protein 2)
- ATP3 (F1F0 ATP synthase subunit gamma)
- BMH1 (14-3-3 family protein BMH1)
- BMH2 (14-3-3 family protein BMH2)
- BNA2 (dioxygenase BNA2)
- CCT6 (chaperonin-containing T-complex subunit CCT6)
- CDC27 (anaphase promoting complex subunit CDC27)
- CDC40 (Cdc40p)
- CKB1 (casein kinase 2 regulatory subunit CKB1)
- CPR6 (peptidylprolyl isomerase CPR6)
- CYC7 (cytochrome c isoform 2)
- DIB1 (U4/U6-U5 snRNP complex subunit DIB1)
- DOM34 (ribosome dissociation factor DOM34)
- DPH1 (2-(3-amino-3-carboxypropyl)histidine synthase)
- DPS1 (aspartate--tRNA ligase DPS1)
- DSN1 (MIND complex subunit DSN1)
- DUN1 (serine/threonine protein kinase DUN1)
- GUS1 (glutamate--tRNA ligase GUS1)
- HEK2 (Hek2p)
- HFI1 (Hfi1p)
- IDH1 (isocitrate dehydrogenase (NAD(+)) IDH1)
- ISW1 (chromatin-remodeling ATPase ISW1)
- MPC54 (Mpc54p)
- NAM7 (ATP-dependent RNA helicase NAM7)
- NMD5 (Nmd5p)
- PHO84 (phosphate transporter PHO84)
- PLN1 (Pln1p)
- PPH21 (phosphoprotein phosphatase 2A catalytic subunit PPH21)
- PPH22 (phosphoprotein phosphatase 2A catalytic subunit PPH22)
- PRB1 (proteinase B)
- PUP1 (proteasome core particle subunit beta 2)
- PYC1 (pyruvate carboxylase 1)
- RBD2 (putative rhomboid protease RBD2)
- RDS2 (gluconeogenesis transcription factor RDS2)
- RNA1 (GTPase-activating protein RNA1)
- RPN8 (proteasome regulatory particle lid subunit RPN8)
- RVS167 (amphiphysin)
- SDH2 (succinate dehydrogenase iron-sulfur protein subunit SDH2)
- SDS22 (type 1 protein phosphatase-activating protein SDS22)
- SGF73 (deubiquitination module subunit SGF73)
- SKA1 (Ska1p)
- SPO75 (Spo75p)
- SSE1 (adenyl-nucleotide exchange factor SSE1)
- SSP1 (Ssp1p)
- SUS1 (Sus1p)
- TAF5 (chromatin modification protein)
- TFC3 (transcription factor TFIIIC subunit TFC3)
- THG1L
- TMA16 (Tma16p)
- UBC6 (E2 ubiquitin-conjugating protein UBC6)
- UBP10 (ubiquitin-specific protease UBP10)
- VMA8 (H(+)-transporting V1 sector ATPase subunit D)
- VPS74 (Vps74p)
- YAK1 (serine/threonine protein kinase YAK1)
- YBL036C (pyridoxal phosphate homeostasis protein)
- YHR033W (putative glutamate 5-kinase)
- YMR196W (uncharacterized protein)
- YPK1 (serine/threonine protein kinase YPK1)
